Organism: Mus musculus (genes given as human orthologs)
Source: Harmonizome dataset Allen Brain Atlas Adult Mouse Brain Tissue Gene Expression Profiles
Set type: tissue
Association: gene-tissue associations by differential expression of gene across tissues
Measurement: gene expression by in situ hybridization

High expression (758):
IRAK4, ZNF473, MST1, RBSN, ATG2A, MAGI3, WFDC5, RXFP2, CHCT1, NPEPL1, SLC25A26, CCNJ, KLF8, ARAF, SLC35D3, PRPF38A, MYO15A, ABO, FRMD8, AMN1, ITK, CCDC116, ADGRG7, IGFALS, TRIM35,
METTL16, KLHL11, TFAP2C, DCBLD2, PLCXD3, GALNT6, MEGF10, CTRB2, GHRL, POP4, SEH1L, KLK9, MRPL33, AASS, SF3B5, TRUB1, PYROXD2, OLIG1, FAM185A, PGBD1, BLNK, CIDEC, TMEM179B, MOB3A, SELENOW,
FUBP1, TRIM42, MRPS16, OSMR, DBNDD2, NCF2, KLF14, SH3PXD2B, GCM2, NRIP2, OR1L6, CD80, RNF4, SPATA32, CYTH2, NSG1, WDR54, CCAR2, KIF23, MAGED1, PTGR2, SVOPL, GRPR, SPATA6, TWIST1,
WDR75, CDC14B, MANEA, TSPAN2, PPP1R9A, USP25, INCA1, TMED7, MARCHF3, CSRP1, SRA1, OR5J2, LARGE2, SLK, WRNIP1, MCOLN2, ILF3, HTRA2, SLC15A1, SLC25A13, NPAT, XIAP, RASEF, LTV1, FBXO7,
SDCCAG8, ARMC6, PRRX1, MBD3, RRS1, MSRB1, USP4, GOLGA7, CASKIN1, GNL3, ANKZF1, JADE2, NIPSNAP2, P2RX7, FERMT1, CAND1, CFAP45, TBC1D13, TRPV2, PRXL2C, ZNF565, CRNKL1, BCORL1, CATSPERB, RPS14,
METTL27, TPRG1, OR51I2, CHCHD5, MBNL3, SLC25A53, CPA3, ZNF76, IFIT2, CD300LF, CATSPERD, TRIML1, MED30, TMEM11, COX7A2L, STK26, TBC1D25, CHL1, DRD5, ARIH2, OR13D1, SORCS1, MSANTD4, FAM90A1, NPC2,
CDK1, EIF2AK1, MAD1L1, NGFR, TMEM273, RPL7, AGBL4, ROPN1L, AQP3, PRR23A, COQ5, BTBD6, PRDX2, RNF122, PISD, PRPH, FOXI2, ALK, SELPLG, ADAD1, SSBP2, LMO7, EIF3E, SCN5A, ATAD2B,
LSS, CDO1, ESCO2, ALAS1, GBX1, ZBBX, SMYD1, TRNT1, ALDH3A2, EEF2, GTF2A1, ELP4, PRPH2, CLIC4, MYCBP, EIF2AK3, TEKT4, ENY2, SDHC, PLCB2, BLTP2, ZNF667, RCCD1, ACY1, PHRF1,
ARL1, PHB2, IFT52, XCR1, ELFN1, CUL2, PRRT4, GPRASP1, RPL14, CBR4, CCDC42, RPL21, CTBS, RMDN1, NXPE4, NRN1L, INSYN2A, ADCK1, E2F8, PAQR5, USP51, CRACR2B, TMEM120B, TECTA, MFNG,
BZW2, ARL6IP5, ATXN2, GLOD4, OAZ1, GAS2L3, AURKC, SYTL1, MRPL50, MSC, FCER2, ZBED3, ADORA2A, HEXA, TMOD2, TSR2, VAMP4, TNFAIP2, PJA2, RABGAP1L, TBC1D7, TRIM50, ARRDC3, CCDC148, FUT2,
TFPI2, CPLANE2, GSTZ1, LDB1, PKM, EPB42, NDRG4, SSUH2, CALN1, TXNL4A, PPP2R1B, CDC37, MYO1D, HSD17B4, MARF1, KRT34, TRIM40, RNF216, UQCRFS1, B4GALNT3, TRMT2B, TIPIN, ZDHHC17, SMARCC1, SIX3,
ZNF518A, RNF152, MSX2, MDP1, RASSF10, PTGFR, CLPX, GPX1, P2RY12, OLA1, PIN4, LDHD, PNCK, TPMT, TMEM263, ABCA13, HDAC2, DCAF6, LRRCC1, MUC5B, WDR72, ZCWPW2, OLFML1, MORC1, EPCAM,
ATP6V0A2, CXCR6, OOEP, OR2T8, GAL3ST4, UTP11, LAG3, SASH1, ADGRG3, CFAP20DC, GUK1, IMPG2, MED20, NAGK, MRRF, VDAC1, DKC1, FAM234B, FEZ1, MAP2, PCNA, TRPC5, PPIA, ABCG1, MBLAC2,
NTRK1, UPF1, CD44, CWC22, QRFPR, TUSC2, RP9, TAS2R31, DUSP29, TACR1, MEX3D, MMRN1, MGST2, SIN3B, ADA, SCIN, PIF1, AP3D1, CD68, GAPVD1, RP1, OLIG2, PLIN2, RNF214, ADCYAP1R1,
TNFRSF1A, TCERG1, ELK3, ATP5MC1, OR51F2, HEXB, DNM1L, AS3MT, UCMA, OVGP1, C1QBP, TP53INP1, PDRG1, TCP11X2, DPPA5, ARHGAP19, NDEL1, MFSD11, IL5RA, DRD2, TYSND1, MRPL1, PIH1D1, SLC32A1, SLC44A1,
PRKAG1, RETREG3, GPSM3, HMCES, FAM169A, CLRN1, MARCHF6, SLC28A1, MYRF, MTMR7, PIDD1, MSN, SDCBP2, CZIB, ZNF217, MAT2A, IL13RA2, PTGER3, FBH1, GJC3, NME4, CPNE5, PRKACB, ARHGEF16, PFKFB3,
PABPC4, MRPS18C, GRPEL2, EPB41L2, DOK1, SMAGP, B4GALT4, SLC35F1, REC114, LRRIQ1, NCBP1, SPTA1, OR7C1, SLC2A10, SGK2, UCN, CLDN14, MND1, MPHOSPH6, MID1IP1, CYC1, ERBB3, LYZL1, PSPH, LZIC,
OCA2, GPKOW, PRMT9, MAP3K21, ZNF32, AMIGO3, AMBN, DDX19B, TSPOAP1, ZPBP, FNDC7, BPIFB4, AQR, F5, FABP1, STYK1, RFTN2, LOC102723545, TCAF1, FRMPD1, SEMA3C, CST3, TRAIP, EPHA5, ABHD15,
ULBP1, SLC25A21, KCNK18, POMGNT2, TPK1, OR10S1, BUD13, ACER2, RPL19, CHP2, CADM4, ZBTB17, CLDN11, PEX6, ISOC1, RORC, ADCY5, SUCLA2, SEMA3A, TAC3, BNIP1, PTPDC1, DHX34, GBP5, EMX2,
DHRS13, RAD21, TRAF1, RHOBTB3, FZD10, ERAL1, GABRG1, SPTAN1, PLAAT1, SYCE1, KIZ, LECT2, TSPAN3, USP22, TRIM38, ZNF35, PDE12, TIMM17A, BATF2, STAG2, LYPD1, MRPS24, ZNF488, CD209, CRISP1,
PDE6D, RTKN, RSL24D1, C5orf52, HOXD8, RBM28, TMEM54, CACNA2D2, CALML5, BMPR2, SLITRK4, TGIF2LX, AKR1C4, TXNDC2, CCPG1, SCUBE3, OGDH, AMBP, TRPM1, NYAP2, EIF4E3, SEMA3E, ZNF212, RLF, ANKLE2,
NCKAP5, ST6GALNAC6, MPST, TCP1, KCTD2, NUDC, ANKRD28, FAM110C, BROX, LRRC55, GPR83, ZNF613, EIF3G, VNN1, METTL21C, FAM229B, EFNB1, CD300C, CREB5, UQCRC2, F13A1, TOR3A, RGS13, AK2, FYCO1,
KLRD1, EDA2R, FOXO3, TBC1D1, EIF4G2, ZNF606, NAT8, INF2, NR1I3, MRNIP, PSD, FAM234A, F9, PCF11, EHD1, RALGAPB, MEAF6, AP5S1, AFF3, ZZEF1, CDK11A, GPR150, SNAPIN, TMC1, TOMM70,
DAZ2, MOV10L1, SLC46A2, KDM2A, CKB, POGLUT2, SPRYD7, IKZF2, MALT1, ZBTB14, ZNF180, ANG, STARD6, PLCG1, HSPH1, TCF25, PSMD7, ERAP1, MME, VASH1, LMO4, ZNF566, SHMT2, PTP4A2, TUBGCP5,
DECR2, NPC1, CMPK1, NXPH3, DOCK10, ING4, DKK2, SYNDIG1L, TSNAX, EVI2A, UBTF, AGA, BAX, NPAS1, CD9, CDNF, RUSC2, GNA13, PPP1R2, FNDC3A, FUCA1, ATG16L1, TXNDC15, PHC1, ZNF274,
CFAP100, VPS28, FAAP20, PIK3R6, PTBP3, PHF10, RHOQ, JAGN1, RPRD1A, LKAAEAR1, TEKT3, SOX10, EFNA1, AREL1, MOCOS, POU5F2, UCN3, RGS17, RCOR1, WDR36, KANSL2, MCOLN3, DLX6, BCR, LIMD2,
ZCCHC7, CRHR2, RASD2, DNM1, ELP6, VPS54, SLC5A7, C3orf70, ZNHIT1, PHF21A, HSF2BP, UHMK1, PBX3, PLEKHG6, SFI1, BPIFB6, CDC16, SMARCD3, RAVER1, ADAMTS4, DBX1, LEPROT, CD19, MAGEH1, DDIAS,
EZH1, ZMYND10, ANKIB1, ZNF383, PRSS41, SLC38A10, CDH17, ATPSCKMT, LAX1, NRAS, IP6K1, GPRIN3, CDK5, NEU2, SECISBP2L, C10orf53, ACBD6, CHID1, COMMD1, ZNF22, TLE5, CTSF, REEP2, IRAK1BP1, DGKQ,
ADD2, IFNA4, FGFBP1, TXNDC5, TADA2B, SLC4A11, OTOS, RAB31, SHTN1, RDH10, RPUSD4, CASZ1, SMAD7, KANSL3, UPF3A, RAB3IP, HSF5, SLC2A2, AVEN, MRPS31, EEF1AKMT1, RAB24, KRT80, DDX24, FZD9,
KCNJ16, GMNC, SUN2, COL22A1, ZFP3, NDST4, LPAR2, CLEC4M, SLC1A5, SLC22A23, CRX, TNFSF12, DTNA, SPATA20, ZBTB39, CDC42EP2, LHX6, SULT1C2, FBXL20, COMT, TDP2, ELMO1, SOX18, SPAST, IFTAP,
SLC13A1, TMC3, TSHZ1, MAP7, KCTD6, FOXN2, AMIGO1, SPACA1

Low expression (732):
CXCR2, SLC7A6OS, HOXB6, APBA2, KASH5, ADAMTS14, FFAR3, THRSP, PAK4, FAM162B, RNF144A, LATS1, SPEM2, TMED9, UBASH3A, CCR10, TNFSF18, PKD2L1, AGTRAP, YTHDF2, DCDC1, PCSK2, WNT7B, ATRX, DYRK1B,
ORAI1, BOK, PANX3, PPIH, LOX, C11orf52, FCRLA, PCBD2, ANKRD49, CCDC28B, TTN, GPC2, DCAF12L2, SMAD9, CNIH2, METTL14, P3H1, IFT172, SULT1C3, LIPI, UQCC6, LYRM1, DRC11, SPATC1L, ANXA1,
FAM78B, POU2AF2, POU2F3, VPS13B, TICRR, CLDN23, STARD13, SMG1, KATNIP, ZNF518B, EMC10, TMCO5A, CARMIL2, FAU, ASF1B, FAM3B, EPO, SNRPA1, FGF8, FTH1, LMX1A, KBTBD12, AMTN, DCX, ZPR1,
CD109, SPRY4, ARSJ, EIF2S2, CCDC9B, PIK3AP1, TASP1, NANOS3, SFPQ, C2orf42, CHTF18, NUDCD2, USP21, TRMT11, LGR6, ENSA, TMEM89, ADAM21, ARMCX5, TPD52L3, PTCRA, DTWD2, LOC100129520, CCL17, REG1A,
CRLF2, DNAAF5, STX1B, PUDP, ZCCHC17, BCL6B, ZSWIM9, VGLL1, MINPP1, IMPDH1, LNPEP, GATA2, SMPX, UAP1L1, ANGPT4, LOC101929327, CHCHD4, MTFP1, UGT2B10, APOC2, PFKL, ZNF267, DYRK1A, NAPSA, DMAC1,
ZNF2, NRN1, TMEM252, COL5A1, LOC100507656, ANKLE1, NTRK3, RPA2, TOM1L1, PM20D2, OSTN, PCDHGB1, PTPRA, PIK3C2G, CIZ1, SLC5A1, TCTN2, MIER1, SCNN1A, MYL6, TESPA1, KIF12, ZBTB25, GLDN, CMAS,
FCGR2A, CDIN1, FUNDC1, STK40, KCNH7, BCL2A1, COQ3, FOXA2, DNAL1, WFIKKN1, ARHGAP32, NCF4, TNXB, TJP3, USP15, DNAH9, CCNE2, CRYGN, PDIA6, SAG, YTHDF1, PHF2, LAYN, PAH, STK11IP,
B4GALNT2, VSTM4, GNL2, HOXA3, SULT2B1, CASP14, CA8, LRR1, MGA, MMP3, STYXL1, TNNI3, CHRNA3, PLEKHM3, PPL, EMILIN2, CASTOR1, PLEK2, MAPKAP1, FYB1, BRD3, CYP24A1, EPC1, NUFIP1, PFDN4,
ZC4H2, MCCC1, CIB3, OXA1L, NEK8, RNASEH2B, TBCB, TLCD3B, CD3G, NR1D1, COXFA4L3, PNKP, LRG1, GOLGA5, USP27X, TUBGCP2, TMIGD1, PCDHGA3, DTYMK, LANCL1, CDC50B, OR10Q1, GP1BA, SMYD4, BICRA,
HERC4, BTBD1, SUB1, IL1R2, DECR1, ZBTB7B, P2RY10, PPP1R9B, CDK2AP2, PHF5A, ZP3, HECW1, PRDM15, BSDC1, WDHD1, LPAR6, KPNA4, DRC4, TARDBP, TCEA3, SRR, TOP1, OVOS2P, ZC2HC1C, IMP3,
RNF126, KCNN3, SPDEF, DRC3, MNS1, EPHB3, CDC26, PTS, FCHO2, TLCD4, LCN10, RPE65, CYP4F2, PCID2, DEPDC7, RPGRIP1L, DNAAF11, SLC7A7, SFRP2, GPC6, NUDT4, UBALD1, CELSR1, PPARGC1B, CALHM2,
SV2B, PROP1, FAIM2, TM7SF2, DPM2, SLC6A14, SYNPO2L, CSNK1G2, SARDH, DMTF1, CCDC71L, TADA3, RBPJ, RBBP5, SLURP1, CHD1, TOR1A, ZBTB7C, PTPN22, MKNK2, TEX2, ADAD2, AKR1D1, SNX9, DPT,
CDX4, INCENP, ZNF143, ATXN7, AXIN1, BRWD3, CNTF, VCPKMT, CD40LG, EARS2, SLAIN2, PCGF3, PPIB, NEURL3, UBXN2A, CDCA8, FTCD, LGSN, AGO1, CARNMT1, MYO1E, NUBP2, FASTKD5, ZNF513, TFE3,
JPH2, ITSN2, RGMA, LETMD1, KLC1, PCDHAC1, POM121L2, SRPRA, TP53I13, RTP1, CLEC4D, RABL3, CABP4, WWC1, FLYWCH2, PSKH1, DRG1, VPS26C, TMEM121, PIGN, GATAD2B, ADH7, MS4A7, PADI4, MTA2,
CFAP36, FIGNL1, TEX35, CCDC185, PCDHB1, PNMA3, LZTFL1, IRF7, MIA2, PGC, ZSCAN10, LRP2BP, NOAZFP, WARS2, CLCN7, EDDM3B, BCLAF3, TEX47, CYB5D1, EPOR, TYK2, SLC7A8, PSMB9, ZNF251, CHAF1A,
COL2A1, KRT71, SGSM3, SELENBP1, TLL2, SULT1B1, SACK1C, DTX4, RHOJ, CPSF2, CEL, THG1L, ATP2B3, C16orf54, SLC60A2, SPMIP5, SNAP29, EEF1D, IL23A, TMTC3, SAYSD1, POU4F1, POLD2, KLHL9, CAVIN2,
TIGD5, SLAMF6, HTR5A, RUVBL2, MAP3K20, ITGA2, SRPRB, ZNF182, DMRT2, GNGT1, SDR42E1, ABT1, INVS, RASAL3, SRSF2, CNTLN, ARRDC2, ADTRP, VAMP3, NANOS1, TRIM3, ATG9B, OR52L1, SLC5A2, HLA-DQA1,
PIK3CG, RBM48, USF3, FKBP15, SPATA3, ROCK1, CEPT1, SARM1, RNASE1, RAD17, MAB21L2, RALGPS2, SUSD2, INTS12, WDPCP, SCAND1, HNRNPAB, NXT2, SSH1, IGLON5, RBM27, SNX11, BAZ2A, LMCD1, LTC4S,
CBR1, RPRD1B, UGT2B17, MACROH2A2, SOWAHB, EPB41L5, MAP3K8, NTF4, PDIK1L, CETN3, CCKAR, TBC1D23, ZNF879, SSBP1, HMGCS2, ANXA4, DNAH6, RUBCNL, KCNJ3, BMF, DISP3, EIF1AY, NLRC3, AASDHPPT, FNDC9,
GUCD1, RBM38, VWA5A, SLC25A30, TSPAN11, ZNF502, ITGA7, OR4N5, TTLL10, IBSP, CNTN6, RPL5, NR2C2AP, LUC7L2, OAT, ODF2L, ERN1, RAD51B, PXMP4, HCK, RBM17, UBE2D3, SPATA9, SCP2, SLC38A5,
NUAK1, FKBP6, PHF8, IGFBP5, CYP2E1, GATA4, COXFA4L2, RAB39B, NUP153, PPT2, USP36, HIVEP1, CHD4, ETV3, CIMIP2B, PCDHA12, C5AR2, PLA2R1, EMG1, HORMAD1, TSGA10, KDM6A, EFNA3, VCP, MRGPRG,
ZCRB1, METAP1, CREG2, VWCE, GAREM1, PIRT, DDIT4L, RASL12, UBIAD1, TWNK, TSLIG2, PRSS45P, MGAT4B, LOC100129924, PATE2, SPICE1, DIS3, MAP2K7, TCOF1, NEK9, H4C16, LY6G5C, TAAR2, ZNF770, NFIB,
CLYBL, EHBP1, ORAI2, DTX3L, PYCR1, SHARPIN, ANAPC1, NAB2, B3GNT5, SH2D4A, RNASEH2A, PATL1, NR1I2, TNN, PAX2, NDRG3, TUBAL3, IFNK, PLA2G10, S100A4, TBC1D8B, PALM3, PRLHR, METTL2A, CNRIP1,
ZNF277, MYH13, GLIS1, CUBN, ATG7, ANGPTL3, RAD1, CFAP52, NTM, NRCAM, MGAT5, FUT4, HUS1, MYBPH, METTL5, KCP, TTF2, POMT1, RNF208, KRABD3, MRPS15, KRT75, PRELP, TMEM102, AIPL1,
ZNRF1, CYTH1, RYR1, AUNIP, CDK6, DPP3, RD3, TCF19, PRPS2, MESP1, USO1, ARHGEF17, CD247, VWDE, CIDEA, CHGB, NCK1, PLA2G4B, CBX3, STK11, SCAMP4, CYP39A1, UPK3BL1, CDK15, GJA3,
PIK3CB, PPP4C, LCTL, CDCA4, GID4, CSDC2, FARP1, VEGFD, ASPDH, FLJ22184, SPIRE1, MMP7, PBDC1, ADAMTS17, PCNX1, KDM4D, KIF17, MTCL3, CSF2RA, NUMB, DAPP1, NLRX1, KDM3B, SPATA25, C8orf33,
KATNBL1, TRPM7, SCN3A, LMOD2, KLHDC9, NECTIN1, PMM1, ANAPC11, SLC35B2, SLC16A10, SATB1, MCM3AP, CIMIP4, DDX55, LMNA, TSLIG3B, PPM1G, SRPK1, CDC7, PRICKLE3, TNNT3, TRIM68, UBAP2, GREM1, SMTNL1,
POLR3G, GNPDA2, KMO, TRIAP1, UGT2A3, SH3BGRL2, THAP7, ARHGAP21, RPS7, PILRB, UBL4A, PNN, DDX19A, PCDHA6, CHMP2A, ADCYAP1, GSDMD, VARS1, RARS1, ZBTB6, THUMPD2, ADAM15, TMEM243, ZDHHC4, CDK4,
BARX2, DUSP3, MLPH, NLRP9, CD7, RECQL, COLGALT2, CHFR, ZFP1, SYNE1, PNRC1, MOSPD1, MAP4K5, ZNF469, CLEC14A, LYRM4, MIER3, BET1, RNF133, DKK1, LAT2, ABRA, CTNNAL1, MXD3, CCDC77,
TNK1, BARHL2, CFAP161, FAM216A, TTLL1, RANBP10, ZNF260

Gene list: intermediate stratum of APal
